insulin receptor internalization
Homo sapiens, Gene Ontology annotations

A receptor-mediated endocytosis process that results in the movement of an insulin receptor from the plasma membrane to the inside of the cell.

Identifier: GO:0038016
Parent terms: is a receptor internalization
Aspect: biological process
Evidence codes: IEA electronic annotation; ISS sequence or structural similarity

Genes annotated directly (3):
- LMBRD1 (LMBR1 domain containing 1): involved in, ISS; IEA
- CEACAM1 (CEA cell adhesion molecule 1): involved in, ISS
- CAV1 (caveolin 1): involved in, IEA
